# WARS

Organism: Homo sapiens
Source: miEAA, miRTarBase mature

microRNAs (39):
hsa-miR-1251-3p, hsa-miR-1273h-5p, hsa-miR-149-3p, hsa-miR-1587, hsa-miR-16-5p, hsa-miR-218-5p, hsa-miR-26b-5p, hsa-miR-30b-3p, hsa-miR-30c-1-3p, hsa-miR-30c-2-3p, hsa-miR-320a-3p, hsa-miR-3620-5p, hsa-miR-3622b-5p, hsa-miR-3689a-3p, hsa-miR-3689b-3p, hsa-miR-3689c, hsa-miR-4253, hsa-miR-4641, hsa-miR-4675, hsa-miR-4728-5p, hsa-miR-4741, hsa-miR-5680, hsa-miR-5692a, hsa-miR-581, hsa-miR-6750-3p,
hsa-miR-6779-5p, hsa-miR-6780a-5p, hsa-miR-6785-5p, hsa-miR-6788-5p, hsa-miR-6799-5p, hsa-miR-6805-5p, hsa-miR-6829-5p, hsa-miR-6862-5p, hsa-miR-6883-5p, hsa-miR-7106-5p, hsa-miR-7158-5p, hsa-miR-887-5p, hsa-miR-92b-3p, hsa-miR-95-5p
